Set: ATOH7 human tf ARCHS4 coexpression
Species: Homo sapiens
Database: Enrichr library ARCHS4 TFs Coexp
Set type: genes whose expression correlates most with the named gene across public RNA-seq samples
Resource: http://amp.pharm.mssm.edu/archs4

Genes (299):
ABBA01000934.1, AC000095.9, AC006335.11, AC006987.6, AC007163.1, AC007919.19, AC012454.4, AC055733.1, AC074019.2, AC074141.3, AC110926.4, AC138645.1, AC138645.2, ADGRD2, ADRA1B, AL354828.1, ALKBH6, ANKRD13B, ANKRD45, AP000641.1, AP1M1, APBA1, APBB2, AQP12A, ARHGAP42P4,
ARL6IP1, ARMC10, ATG9B, ATL1, BEND6, BEX5, BMPR1B, BRD3OS, BRD7P1, C16orf95, C19orf44, C8orf33, CATSPERT, CBLN2, CBLN4, CCDC177, CCDC38, CCDC71L, CCNI2, CCT6B, CDH9, CDK1, CDKL5, CEACAMP10, CELSR3,
CENPQ, CEP162, CH17-39B16.5, CHKB-CPT1B, CHST7, CLDN22, CNBD1, CNKSR3, COPS8, COQ3, CTD-2014N11.1, CTD-2102P23.1, CTD-2339M3.1, CTD-2349B8.1, CTD-2410N18.5, CX3CL1, CYCSP24, CYRIA, DDX53, DHODH, DIP2C-AS1, DIRAS2, DNAJC30, DPY19L2P1, DUS4L,
ECD, ECEL1P2, ECT2, EIF5A2P1, EMBP1, EPHA5, ESCO2, EXTL1, FAABTP, FAM133A, FANCM, FBXL2, FBXO48, FBXO5, FGF20, FMN1, FOXD4L4, FRRS1L, GABRG2, GEMIN2, GGPS1, GLRA1, GLRA2, GRIA2, GSTA3,
GSTT4, H3P12, HECTD2, HINT1P2, HMGCR, HMGN1P2, HNRNPA1P47, IFT22, KB-1027C11.4, KCNH8, KHDRBS2, KIAA1614, KIF14, KIF21A, KLHDC9, KPNA2, KRT18P27, KRT18P5, KRT18P63, KRT8P37, KRTAP9-6, KRTAP9-7, LBHD1, LDHAP3, LMX1A,
LRRC3B, LRRTM4, LYRM9, MACROH2A2, MAD2L1BP, MARCHF10, MCTS2, MED18, METTL4, MINAR1, MMP27, MSH4, MSMO1, MTMR7, MTND1P10, NALF2, NCAM1, NDUFA9P1, NDUFB9P2, NECAP1, NEIL3, NEK1, NEUROD6, NFYA, NIM1K,
NINL, NLK, NOAZFP, NPFFR1, NSG2, NTS, NXPH1, OAZ3, OR13E1P, OR1AB1P, OR7E94P, OR9N1P, ORC4, OTUD6A, OXCT1, PAEP, PAFAH1B3, PAQR3, PARP6, PBK, PCDHA6, PCDHB7, PDCL3P6, PGAP1, PGM2L1,
PHYHIPL, PIANP, PKD1L2, PLA2G4E, POMK, PRDM10, PRIMA1, PRMT1P1, PRR19, PRR5-ARHGAP8, PTGES3L, PTPRD, RAD9B, RALGAPA1P1, RBSN, RCN2, RDM1, REXO1L8P, RGPD5, RHOQP1, RHOQP2, RNF146, RNF41, RNMT, RP1-34L19.1,
RP11-1099M24.8, RP11-10G12.2, RP11-113K21.3, RP11-14C10.2, RP11-153I24.5, RP11-290P14.2, RP11-2I17.1, RP11-325O24.2, RP11-339B9.1, RP11-366M4.17, RP11-393I2.2, RP11-447H19.3, RP11-484L7.2, RP11-507K13.4, RP11-508N22.9, RP11-536C10.1, RP11-586D19.1, RP11-597G23.1, RP11-5P18.10, RP11-656G20.1, RP11-805L22.2, RP13-130D24.1, RP3-347M6.2, RP4-675G8.3, RP5-1000K24.2,
RP5-972B16.2, RPL21P127, RPL23AP74, RPL29P2, RPL36AP41, RPL4P5, RPL7L1P10, RPS26P13, RSL24D1P8, RTN3, S100PBP, SC22CB-1E7.1, SCN10A, SCN1A, SENP8, SERINC1, SETDB1, SETP8, SGTB, SIRT4, SLC16A13, SLC23A1, SLC35E3, SLC44A5, SLC9A4,
SLCO5A1, SNCAIP, SNX18P2, SOCS5P2, SPACA6, SPACA9, SPDL1, SPRYD7, SRGAP3, ST8SIA2, STYK1, SWT1, SYT13, SYT4, TATDN3, TFDP2, THOC5, TMEM151A, TMEM212, TMEM229A, TMEM266, TMEM95, TMPPE, TOP3A, TPR,
TRIM16L, TRIM59, TSPO2, TVP23BP1, UNC5C, USP9YP3, VPS72, VTA1, WASHC1, WDR64, ZBED8, ZMAT4, ZNF157, ZNF227, ZNF385D, ZNF490, ZNF507, ZNF549, ZNF565, ZNF697, ZNF728, ZNF778, ZNF780B, ZNHIT3
